Gene set: 20460173-ImmPortTCRSignalingPathway
Species: Homo sapiens
Database: Enrichr library GeneSigDB
Study: PMID:20460173
Set type: gene signatures transcribed from tables of published papers
Resource: https://pubmed.ncbi.nlm.nih.gov/22110038/

Genes (151):
AC012652.1, AC130454.2, AKT1, AKT2, AKT3, BCL10, CARD11, CBL, CBLB, CBLC, CD247, CD28, CD3D, CD3E, CD3G, CD4, CD40LG, CD8A, CD8B, CDC42, CDK4, CHUK, CSF2, CTLA4, FOS,
FYN, GRAP2, GRB2, HRAS, ICOS, IFNG, IKBKB, IKBKG, IL10, IL2, IL4, IL5, ITK, JUN, KRAS, LAT, LCK, LCP2, MALT1, MAP3K14, MAP3K8, NCK1, NCK2, NFAT5, NFATC1,
NFATC2, NFATC3, NFATC4, NFKB1, NFKBIA, NFKBIB, NFKBIE, NRAS, PAK1, PAK2, PAK3, PAK4, PAK5, PAK6, PDCD1, PDK1, PIK3CA, PIK3CB, PIK3CD, PIK3CG, PIK3R1, PIK3R2, PIK3R3, PIK3R5, PLCG1,
PPP3CA, PPP3CB, PPP3CC, PPP3R1, PPP3R2, PRKCQ, PTPN6, PTPRC, RASGRP1, RELA, RHOA, SOS1, SOS2, TEC, TNF, TRAC, TRBC1, TRBC2, TRBJ2-1, TRBJ2-2, TRBJ2-3, TRBJ2-4, TRBJ2-5, TRBJ2-6, TRBJ2-7,
TRBV10-1, TRBV10-2, TRBV11-1, TRBV11-2, TRBV19, TRBV2, TRBV20-1, TRBV24-1, TRBV25-1, TRBV27, TRBV28, TRBV29-1, TRBV3-1, TRBV30, TRBV4-1, TRBV4-2, TRBV5-1, TRBV5-4, TRBV5-5, TRBV5-6, TRBV5-7, TRBV6-1, TRBV6-4, TRBV6-5, TRBV6-6,
TRBV6-7, TRBV6-8, TRBV6-9, TRBV7-3, TRBV7-4, TRBV7-6, TRBV7-7, TRBV7-8, TRBV9, TRGC1, TRGC2, TRGJ1, TRGJ2, TRGJP, TRGJP1, TRGJP2, TRGV2, TRGV3, TRGV4, TRGV5, TRGV8, TRGV9, VAV1, VAV2, VAV3,
ZAP70
